Disease: isolated hyperferritinemia
Species: Homo sapiens
Database: GenCC gene-disease validity submissions
Identifier: MONDO:0958237

Genes (1):
- STAB1 (stabilin 1): strong (autosomal recessive, PanelApp Australia) PMID:28052375 PMID:37490907; moderate (autosomal recessive, LiferaOmics) PMID:37490907
